Organism: Danio rerio
Source: FishEnrichr library GO Biological Process GeneRIF Predicted zscore
Set type: genes predicted for the term from their co-expression with genes already linked to it

Genes (41):
- ncam1a (neural cell adhesion molecule 1a)
- cdk5r1b (cyclin dependent kinase 5, regulatory subunit 1b (p35))
- clstn1 (calsyntenin 1)
- shox (shox homeobox)
- cntn2 (contactin 2)
- appa (amyloid beta precursor protein a)
- kidins220b (kinase D interacting substrate 220b)
- dmxl2 (Dmx like 2)
- sim1a (SIM bHLH transcription factor 1a)
- robo1 (roundabout, axon guidance receptor, homolog 1 (Drosophila))
- hsp70.3 (heat shock cognate 70-kd protein, tandem duplicate 3)
- atp6v0cb (ATPase H+ transporting V0 subunit cb)
- arnt2 (aryl hydrocarbon receptor nuclear translocator 2)
- npas4a (neuronal PAS domain protein 4a)
- irx3b (iroquois homeobox 3b)
- tgfbi (transforming growth factor, beta-induced)
- nsmfb (NMDA receptor synaptonuclear signaling and neuronal migration factor b)
- pcdh19 (protocadherin 19)
- kif5aa (kinesin family member 5A, a)
- top2b (DNA topoisomerase II beta)
- elavl4 (ELAV like RNA binding protein 4)
- klf7a (KLF transcription factor 7a)
- sptan1 (spectrin alpha, non-erythrocytic 1)
- pou4f2 (POU class 4 homeobox 2)
- ldb2a (LIM domain binding 2a)
- nrp2b (neuropilin 2b)
- islr2 (immunoglobulin superfamily containing leucine rich repeat 2)
- asic1a (acid sensing ion channel subunit 1a)
- lgr4 (leucine rich repeat containing G protein-coupled receptor 4)
- ctnnb1 (catenin beta 1)
- nrxn2a (neurexin 2a)
- sox6 (SRY-box transcription factor 6)
- celf2 (cugbp, Elav-like family member 2)
- msi2b (musashi RNA-binding protein 2b)
- appb (amyloid beta precursor protein b)
- slc6a5 (solute carrier family 6 member 5)
- prox1a (prospero homeobox 1a)
- kif1b (kinesin family member 1B)
- zic3 (zic family member 3 heterotaxy 1 (odd-paired homolog, Drosophila))
- tcf7l2 (transcription factor 7 like 2)
- nsfa (N-ethylmaleimide-sensitive factor a)

Gene list: axonal fasciculation (GO:0007413)
